# otolith morphogenesis

Organism: Danio rerio
Source: ZFIN single-gene phenotypes, by affected structure or process
Aspect: biological process

The process in which the anatomical structures of an otolith are generated and organized.

Genes whose perturbation gives this phenotype (10):
- bbs2 (Bardet-Biedl syndrome 2): (decreased process quality) bbs2<sa2952/sa2952> ZDB-PUB-211216-18
- bbs9 (Bardet-Biedl syndrome 9): (decreased process quality) bbs9<sa14425/sa14425> ZDB-PUB-211216-18
- cep290 (centrosomal protein 290): (decreased process quality) cep290<sa1383/sa1383> ZDB-PUB-211216-18
- coch (coagulation factor C homolog, cochlin (Limulus polyphemus)): (decreased process quality) coch<sh536/sh536> ZDB-PUB-211216-18; (decreased process quality) WT + MO1-coch ZDB-PUB-211216-18
- dcdc2b (doublecortin domain containing 2B): (disrupted) WT + MO1-dcdc2b ZDB-PUB-150106-3
- eif3f (eukaryotic translation initiation factor 3, subunit F): (disrupted) AB + MO1-eif3f ZDB-PUB-100105-30
- mysm1 (Myb-like, SWIRM and MPN domains 1): (disrupted) AB + MO1-mysm1 ZDB-PUB-100105-30
- uchl5 (ubiquitin carboxyl-terminal hydrolase L5): (disrupted) AB + MO1-uchl5 ZDB-PUB-100105-30
- usp45 (ubiquitin specific peptidase 45): (disrupted) AB + MO1-usp45 ZDB-PUB-100105-30
- usp7 (ubiquitin specific peptidase 7 (herpes virus-associated)): (disrupted) AB + MO1-usp7 ZDB-PUB-100105-30

Further genes annotated to more specific terms (8):
atp6v1b2a, cdh11, eftud2, lypd6b, mir18a, pks1, sbno1, sbno2a

Identifier: GO:0032474
Parent terms: is a embryonic morphogenesis; part of inner ear morphogenesis; part of otolith development
Child terms with annotated genes: otolith formation (8)
